Organism: Xenopus laevis
Source: Gene Ontology annotations
Aspect: biological process
Evidence codes: IDA direct assay

Genes annotated directly (1):
- magainins.L (magainins L homeolog): acts upstream of or within, IDA (part of innate immune response) in interaction with taxon 2104 PMID:35073323; IDA in interaction with taxon 1280 PMID:8573171; IDA in interaction with taxon 1309 PMID:8573171; IDA in interaction with taxon 1313 PMID:8573171; 6 more | involved in, IDA (part of innate immune response) in interaction with taxon 2104 PMID:35073323

GO term: killing of cells of another organism
Any process in an organism that results in the killing of cells of another organism, including in some cases the death of the other organism. Killing here refers to the induction of death in one cell by another cell, not cell-autonomous death due to internal or other environmental conditions.
Identifier: GO:0031640
Synonyms: killing of cells of other organism
Parent terms: is a cell killing; is a disruption of cell in another organism
